microRNA set: maturation of 5.8S rRNA from tricistronic rRNA transcript (SSU-rRNA 5.8S rRNA LSU-rRNA)
Species: Mus musculus
Database: miEAA, miRPathDB GO Biological process mature

microRNAs (3):
- mmu-miR-206-3p
- mmu-miR-222-3p
- mmu-miR-1a-3p
